Organism: Dictyostelium discoideum
Source: Gene Ontology annotations
Aspect: biological process
Evidence codes: IBA biological aspect of ancestor; IEA electronic annotation; ISS sequence or structural similarity

Genes annotated directly (5):
- DDB_G0282689 (hypothetical protein): involved in, IEA
- DDB_G0271400 (hypothetical protein): involved in, IEA
- DDB_G0287975 (hypothetical protein): involved in, IEA
- smc3 (structural maintenance of chromosome protein): acts upstream of or within, ISS | involved in, IBA
- DDB_G0275929 (hypothetical protein): involved in, IEA; IBA

Genes annotated directly: involved in, IBA (5):
DDB_G0290449, DDB_G0292006, DDB_G0289581, nat13, eco1

Further genes annotated to more specific terms (2):
DDB_G0274275, DDB_G0283099

GO term: mitotic sister chromatid cohesion
The cell cycle process in which the sister chromatids of a replicated chromosome are joined along the entire length of the chromosome, from their formation in S phase through metaphase during a mitotic cell cycle. This cohesion cycle is critical for high fidelity chromosome transmission.
Identifier: GO:0007064
Parent terms: is a sister chromatid cohesion
Child terms with annotated genes: establishment of mitotic sister chromatid cohesion (2); maintenance of mitotic sister chromatid cohesion (3)
